Organism: Homo sapiens
Source: miEAA, GO Annotations indirect mature

microRNAs (31):
- hsa-miR-1207-5p
- hsa-miR-183-5p
- hsa-miR-193b-3p
- hsa-miR-31-5p
- hsa-miR-374b-5p
- hsa-miR-4434
- hsa-miR-4516
- hsa-miR-4531
- hsa-miR-4694-3p
- hsa-miR-4736
- hsa-miR-4742-5p
- hsa-miR-4763-3p
- hsa-miR-4777-5p
- hsa-miR-518d-5p
- hsa-miR-518e-5p
- hsa-miR-518f-5p
- hsa-miR-519a-5p
- hsa-miR-519b-5p
- hsa-miR-519c-5p
- hsa-miR-520c-5p
- hsa-miR-522-5p
- hsa-miR-523-5p
- hsa-miR-526a-5p
- hsa-miR-545-5p
- hsa-miR-5703
- hsa-miR-6507-3p
- hsa-miR-6508-5p
- hsa-miR-6838-3p
- hsa-miR-6875-3p
- hsa-miR-7150
- hsa-miR-8067

microRNA set: spermine transport (GO:0000296)
